Disease: malignant mesothelioma
Species: Homo sapiens
Database: Rat Genome Database disease ontology annotations
Description: A cell type cancer that has material basis in mesothelial tissue that develops from the thin layer of tissue that covers many of the internal organs. Exposure to airborne asbestos particles increases one's risk of developing malignant mesothelioma.
Identifier: DOID:1790
Synonyms: advanced malignant mesothelioma; asbestos-related malignant mesothelioma; diffuse malignant mesothelioma; malignant tumor of mesothelium; MESOM; somatic mesothelioma
Parent terms: is a squamous cell carcinoma; is a Mesothelioma; is a Lung Neoplasms
Child terms with annotated genes: peritoneal mesothelioma (4); sarcomatoid mesothelioma (1); malignant pleural mesothelioma (20)
Evidence codes: EXP inferred from experiment; IAGP association of genotype and phenotype; IEP expression pattern; IMP mutant phenotype; ISO sequence orthology

Genes annotated directly (126):
- TBL1XR1 (TBL1X/Y related 1): EXP from CTD PMID:25756049
- FTH1 (ferritin heavy chain 1): EXP from CTD PMID:26818092
- CCL5 (C-C motif chemokine ligand 5): EXP from CTD PMID:25162674
- RAF1 (Raf-1 proto-oncogene, serine/threonine kinase): EXP from CTD PMID:25756049
- CCL23 (C-C motif chemokine ligand 23): EXP from CTD PMID:23056237
- TNFRSF8 (TNF receptor superfamily member 8): EXP from CTD PMID:23056237
- SETD2 (SET domain containing 2, histone lysine methyltransferase): EXP from CTD PMID:26928227; IAGP PMID:27834213
- PTPRF (protein tyrosine phosphatase receptor type F): EXP from CTD PMID:25756049
- CLEC11A (C-type lectin domain containing 11A): EXP from CTD PMID:25162674
- IL2RA (interleukin 2 receptor subunit alpha): EXP from CTD PMID:25162674
- MIR484 (microRNA 484): EXP from CTD PMID:25756049
- LTA (lymphotoxin alpha): EXP from CTD PMID:25162674
- AGO1 (argonaute RISC component 1): EXP from CTD PMID:25756049
- KAT5 (lysine acetyltransferase 5): EXP from CTD PMID:26780987
- MIF (macrophage migration inhibitory factor): EXP from CTD PMID:25162674
- MIR125A (microRNA 125a): EXP from CTD PMID:25756049
- WT1 (WT1 transcription factor): EXP from CTD PMID:22784439; IAGP from ClinVar; IAGP from OMIM; 9 more
- IL4 (interleukin 4): EXP from CTD PMID:25162674
- IL3 (interleukin 3): EXP from CTD PMID:25162674
- EPHX1 (epoxide hydrolase 1): EXP from CTD PMID:16697254
- CLDN15 (claudin 15): EXP from CTD PMID:28377727
- NF2 (NF2, moesin-ezrin-radixin like (MERLIN) tumor suppressor): EXP from CTD PMID:23435014; ISO PMID:32271879 | disease progression, ISO PMID:16166281
- HEPH (hephaestin): EXP from CTD PMID:26818092
- COPG1 (coat protein complex I subunit gamma 1): EXP from CTD PMID:26463840
- FGD6 (FYVE, RhoGEF and PH domain containing 6): EXP from CTD PMID:25756049
- RXRA (retinoid X receptor alpha): EXP from CTD PMID:25756049
- CXCL12 (C-X-C motif chemokine ligand 12): EXP from CTD PMID:25162674
- MIR126 (microRNA 126): EXP from CTD PMID:21483773
- CD40 (CD40 molecule): treatment, ISO PMID:22002241
- SETDB1 (SET domain bifurcated histone lysine methyltransferase 1): EXP from CTD PMID:26928227
- CCL27 (C-C motif chemokine ligand 27): EXP from CTD PMID:25162674
- CALB2 (calbindin 2): EXP from CTD PMID:22784439
- MET (MET proto-oncogene, receptor tyrosine kinase): EXP from CTD PMID:25756049
- MLANA (melan-A): EXP from CTD PMID:22784439
- FCN2 (ficolin 2): EXP from CTD PMID:23056237
- CCL7 (C-C motif chemokine ligand 7): EXP from CTD PMID:25162674
- ILK (integrin linked kinase): EXP from CTD PMID:23045294
- HGF (hepatocyte growth factor): EXP from CTD PMID:25162674
- NANOS1 (nanos C2HC-type zinc finger 1): EXP from CTD PMID:25756049
- TXN (thioredoxin): EXP from CTD PMID:27032653
- ICAM2 (intercellular adhesion molecule 2): EXP from CTD PMID:23056237
- WWC1 (WW and C2 domain containing 1): EXP from CTD PMID:25756049
- WNT3 (Wnt family member 3): EXP from CTD PMID:25756049
- MDK (midkine): EXP from CTD PMID:23056237
- APOA1 (apolipoprotein A1): EXP from CTD PMID:23056237
- CDKN2A (cyclin dependent kinase inhibitor 2A): EXP from CTD PMID:19223589
- HTRA1 (HtrA serine peptidase 1): disease progression, IEP PMID:18681782
- SERPINA4 (serpin family A member 4): EXP from CTD PMID:23056237
- CTNNB1 (catenin beta 1): EXP from CTD PMID:22784439
- MTMR4 (myotubularin related protein 4): EXP from CTD PMID:25756049
- MUC1 (mucin 1, cell surface associated): EXP from CTD PMID:22784439
- CDH5 (cadherin 5): EXP from CTD PMID:28377727
- KIT (KIT proto-oncogene, receptor tyrosine kinase): EXP from CTD PMID:23056237
- PDPN (podoplanin): EXP from CTD PMID:22784439
- FN1 (fibronectin 1): EXP from CTD PMID:23056237
- TP53 (tumor protein p53): EXP from CTD PMID:26928227; ISO from CTD PMID:37441092
- LIMCH1 (LIM and calponin homology domains 1): EXP from CTD PMID:25756049
- PWAR6 (Prader Willi/Angelman region RNA 6): EXP from CTD PMID:25756049
- SDC1 (syndecan 1): EXP from CTD PMID:27032653
- GSTM1 (glutathione S-transferase mu 1): EXP from CTD PMID:16697254; IAGP PMID:7606714
- DDX3X (DEAD-box helicase 3 X-linked): EXP from CTD PMID:26928227
- NAT2 (N-acetyltransferase 2): EXP from CTD PMID:16697254 | susceptibility, IAGP PMID:15993904
- SLC22A5 (solute carrier family 22 member 5): EXP from CTD PMID:25756049
- CLDN8 (claudin 8): EXP from CTD PMID:28377727
- CCNE2 (cyclin E2): EXP from CTD PMID:25756049
- CLDN10 (claudin 10): EXP from CTD PMID:28377727
- BAP1 (BRCA1 associated deubiquitinase 1): EXP from CTD PMID:24928783; ISO PMID:24928783
- CLDN5 (claudin 5): EXP from CTD PMID:28377727
- HDAC4 (histone deacetylase 4): EXP from CTD PMID:25756049
- XRCC1 (X-ray repair cross complementing 1): treatment, IAGP PMID:22982660
- SF3B1 (splicing factor 3b subunit 1): EXP from CTD PMID:26928227
- RYR2 (ryanodine receptor 2): EXP from CTD PMID:26928227
- DDX51 (DEAD-box helicase 51): EXP from CTD PMID:26928227
- NGF (nerve growth factor): EXP from CTD PMID:25162674
- S100B (S100 calcium binding protein B): EXP from CTD PMID:28377727
- PYCARD (PYD and CARD domain containing): EXP from CTD PMID:26935421
- GPR27 (G protein-coupled receptor 27): EXP from CTD PMID:25756049
- MSLN (mesothelin): EXP from CTD PMID:19190155
- CXCL9 (C-X-C motif chemokine ligand 9): EXP from CTD PMID:25162674
- IL12B (interleukin 12B): EXP from CTD PMID:25162674
- BCL2 (BCL2 apoptosis regulator): EXP from CTD PMID:16850164
- CFAP45 (cilia and flagella associated protein 45): EXP from CTD PMID:26928227
- CLDN4 (claudin 4): EXP from CTD PMID:28377727
- TF (transferrin): EXP from CTD PMID:26818092
- COL12A1 (collagen type XII alpha 1 chain): EXP from CTD PMID:25756049
- TFDP2 (transcription factor Dp-2): EXP from CTD PMID:25756049
- SOD2 (superoxide dismutase 2): EXP from CTD PMID:20617513
- FGF9 (fibroblast growth factor 9): EXP from CTD PMID:25756049
- IGF2BP3 (insulin like growth factor 2 mRNA binding protein 3): EXP from CTD PMID:23621518
- EFEMP1 (EGF-like fibulin extracellular matrix protein 1): EXP from CTD PMID:27032653
- IL1A (interleukin 1 alpha): EXP from CTD PMID:25162674
- IL6 (interleukin 6): EXP from CTD PMID:25162674
- TGFB2 (transforming growth factor beta 2): EXP from CTD PMID:25756049
- ACVR1B (activin A receptor type 1B): ameliorates, IMP PMID:30061637
- MIR1281 (microRNA 1281): EXP from CTD PMID:27716620
- ADA (adenosine deaminase): treatment, IEP PMID:17952507
- C9 (complement C9): EXP from CTD PMID:23056237
- MCAM (melanoma cell adhesion molecule): EXP from CTD PMID:22784439 | disease progression, ISO PMID:23621518
- IFNG (interferon gamma): EXP from CTD PMID:25162674
- MIR197 (microRNA 197): EXP from CTD PMID:27716620
- EGFR (epidermal growth factor receptor): EXP from CTD PMID:27032653
- ANXA2 (annexin A2): EXP from CTD PMID:20682992
- CDK6 (cyclin dependent kinase 6): EXP from CTD PMID:25756049
- F9 (coagulation factor IX): EXP from CTD PMID:23056237
- MIR32 (microRNA 32): EXP from CTD PMID:27716620
- ENOX2 (ecto-NOX disulfide-thiol exchanger 2): EXP from CTD PMID:26807072
- VIM (vimentin): EXP from CTD PMID:22784439
- CDKN1A (cyclin dependent kinase inhibitor 1A): EXP from CTD PMID:11453316
- GPR37 (G protein-coupled receptor 37): EXP from CTD PMID:25756049
- SHBG (sex hormone binding globulin): EXP from CTD PMID:28377727
- PLLP (plasmolipin): EXP from CTD PMID:25756049
- BCL10 (BCL10 immune signaling adaptor): EXP from CTD; IAGP from ClinVar; IAGP from OMIM
- AGO2 (argonaute RISC catalytic component 2): EXP from CTD PMID:25756049
- CSF1 (colony stimulating factor 1): EXP from CTD PMID:25162674
- CCL3 (C-C motif chemokine ligand 3): EXP from CTD PMID:25162674
- OSMR (oncostatin M receptor): EXP from CTD PMID:25756049
- CXCL8 (C-X-C motif chemokine ligand 8): EXP from CTD PMID:25162674
- FGF18 (fibroblast growth factor 18): EXP from CTD PMID:25756049
- TRAF7 (TNF receptor associated factor 7): EXP from CTD PMID:26928227
- ULK2 (unc-51 like autophagy activating kinase 2): EXP from CTD PMID:26928227
- ADAMTS2 (ADAM metallopeptidase with thrombospondin type 1 motif 2): EXP from CTD PMID:26139392
- CXCL13 (C-X-C motif chemokine ligand 13): EXP from CTD PMID:23056237
- SLC2A1 (solute carrier family 2 member 1): EXP from CTD PMID:22784439
- PARP1 (poly(ADP-ribose) polymerase 1): EXP from CTD PMID:21543585
- SEMA4F (ssemaphorin 4F): EXP from CTD PMID:25756049
- SMARCA2 (SWI/SNF related BAF chromatin remodeling complex subunit ATPase 2): EXP from CTD PMID:25756049

Further genes annotated to more specific terms (20):
BIRC7, MIR193A, EMX2, NCOA2, SLC7A5, LATS1, MECOM, LATS2, BIRC5, MLH1, XIAP, CHRNA7, CSF1R, RAD21, KDM6A, MIR192, IL7R, MIR200B, EZH2, SMO
